GO term: apical junction complex
Species: Danio rerio
Database: Gene Ontology annotations
Description: A functional unit located near the cell apex at the points of contact between epithelial cells, which in vertebrates is composed of the tight junction, the zonula adherens, and desmosomes and in some invertebrates, such as Drosophila, is composed of the subapical complex (SAC), the zonula adherens and the septate junction. Functions in the regulation of cell polarity, tissue integrity and intercellular adhesion and permeability.
Identifier: GO:0043296
Synonyms: apical cell junction complex; apical junction
Parent terms: is a cell-cell junction
Child terms with annotated genes: zonula adherens (3); bicellular tight junction (83)
Aspect: cellular component
Evidence codes: IBA biological aspect of ancestor; IDA direct assay

Genes annotated directly (1):
- pals1a (protein associated with LIN7 1, MAGUK p55 family member a): located in, IDA PMID:18628301

Genes annotated directly: is active in, IBA (10):
- shroom2a (shroom family member 2a)
- pard3bb (par-3 family cell polarity regulator beta b)
- nectin3b (nectin cell adhesion molecule 3b)
- ccdc85ca (coiled-coil domain containing 85C, a)
- nectin1b (nectin cell adhesion molecule 1b)
- pard3ba (par-3 family cell polarity regulator beta a)
- shroom4 (shroom family member 4)
- shroom1 (shroom family member 1)
- ccdc85cb (coiled-coil domain containing 85C, b)
- ajm1 (apical junction component 1 homolog)

Further genes annotated to more specific terms (82):
- amot (angiomotin)
- amotl1 (angiomotin like 1)
- amotl2a (angiomotin like 2a)
- amotl2b (angiomotin like 2b)
- arhgap17a (Rho GTPase activating protein 17a)
- arhgap17b (Rho GTPase activating protein 17b)
- arhgef2a (Rho/Rac guanine nucleotide exchange factor 2a)
- cdh5 (cadherin 5)
- cgna (cingulin a)
- cgnb (cingulin b)
- cldn10b (claudin 10b)
- cldn10d (claudin 10d)
- cldn10e (claudin 10e)
- cldn10l2 (claudin 10-like 2)
- cldn15la (claudin 15-like a)
- cldn15lb (claudin 15-like b)
- cldn18 (claudin 18)
- cldn19 (claudin 19)
- cldn2 (claudin 2)
- cldn20 (claudin 20)
- cldn23.1 (claudin 23.1)
- cldn23.2 (claudin 23.2)
- cldn23l (claudin 23-like)
- cldn26 (claudin 26)
- cldn28 (claudin 28)
- cldn31 (claudin 31)
- cldn34a (claudin 34a)
- cldn35 (claudin 35)
- cldn5b (claudin 5b)
- cldn5c
- cldn7a (claudin 7a)
- cldn7b (claudin 7b)
- cldna (claudin a)
- cldnd (claudin d)
- cldnf (claudin f)
- cldng (claudin g)
- cldnj (claudin j)
- ctnnb1 (catenin beta 1)
- cxadr (CXADR cell adhesion molecule)
- f11r.1 (F11 receptor, tandem duplicate 1)
- frmd4a (FERM domain containing 4A)
- frmd4ba (FERM domain containing 4Ba)
- frmd4bb (FERM domain containing 4Bb)
- jam3a (junctional adhesion molecule 3a)
- jam3b (junctional adhesion molecule 3b)
- lin7a (lin-7 cell polarity scaffold A)
- lin7b (lin-7 cell polarity scaffold B)
- lsr (lipolysis stimulated lipoprotein receptor)
- magi1a (membrane associated guanylate kinase, WW and PDZ domain containing 1a)
- magi1b (membrane associated guanylate kinase, WW and PDZ domain containing 1b)
- magi2b (membrane associated guanylate kinase, WW and PDZ domain containing 2b)
- magi3a (membrane associated guanylate kinase, WW and PDZ domain containing 3a)
- magi3b (membrane associated guanylate kinase, WW and PDZ domain containing 3b)
- marveld2a (MARVEL domain containing 2a)
- marveld2b (MARVEL domain containing 2b)
- mpp7a (MAGUK p55 scaffold protein 7a)
- ocln1 (occludin1)
- oclna (occludin a)
- oclnb (occludin b)
- pals1b (protein associated with LIN7 1, MAGUK p55 family member b)
- pard3aa (par-3 family cell polarity regulator alpha, a)
- pard3ab (par-3 family cell polarity regulator alpha, b)
- patj (PATJ crumbs cell polarity complex component)
- plekha7a (pleckstrin homology domain containing A7a)
- popdc1 (popeye domain cAMP effector 1)
- popdc2 (popeye domain cAMP effector 2)
- prkci (protein kinase C, iota)
- rab13 (RAB13, member RAS oncogene family)
- si:ch211-250n8.1 (si:ch211-250n8.1)
- si:ch73-61d6.3 (si:ch73-61d6.3)
- si:dkey-92j12.5 (si:dkey-92j12.5)
- tbcd (tubulin folding cofactor D)
- tjp1a (tight junction protein 1a)
- tjp1b (tight junction protein 1b)
- tjp2a (tight junction protein 2a (zona occludens 2))
- tjp2b (tight junction protein 2b (zona occludens 2))
- tjp3 (tight junction protein 3)
- vapa (VAMP (vesicle-associated membrane protein)-associated protein A)
- vapal (VAMP (vesicle-associated membrane protein)-associated protein A, like)
- vaspb (vasodilator stimulated phosphoprotein b)
- wnk4b (WNK lysine deficient protein kinase 4b)
- yap1 (Yes1 associated transcriptional regulator)
